GO term: membrane destabilizing activity
Species: Homo sapiens
Database: Gene Ontology annotations
Description: Binding to a membrane and increasing its permeability. This may lead to cell membrane lysis and cell content release.
Identifier: GO:0140912
Parent terms: is a molecular_function
Aspect: molecular function
Evidence codes: IBA biological aspect of ancestor; IDA direct assay; IMP mutant phenotype

Genes annotated directly (4):
- DEFB118 (defensin beta 118): enables, IDA PMID:15033915; IBA
- LTF (lactotransferrin): enables, IMP PMID:15155221
- MROH1 (maestro heat like repeat family member 1): enables, IDA (part of lysosome fission; occurs in lysosomal membrane) PMID:38538795
- NINJ1 (ninjurin 1): enables, IDA PMID:33472215; IDA PMID:36468682; IDA PMID:37196676; IDA PMID:37198476; 3 more

Genes annotated directly: enables, IBA (5):
- DEFB121 (defensin beta 121)
- DEFB135 (defensin beta 135)
- DEFB123 (defensin beta 123)
- DEFB115 (defensin beta 115)
- DEFB125 (defensin beta 125)

Shown not to apply (1):
- NINJ2 (ninjurin 2): enables, IDA PMID:33472215; IDA PMID:38614101; IDA PMID:39667936
